# PMC3142564__F1

Organism: Homo sapiens
Source: Harmonizome dataset PFOCR Pathway Figure Associations 2024
Set type: pathway
Association: protein-pathway associations extracted from figures in published literature
Measurement: association by literature curation

Targeting the phosphoinositide 3-kinase (PI3K) pathway in cancer (Pathway Figure Optical Character Recognition, )

Genes (8):
MTOR, PDK1, BAD, RAC1, PTEN, GSK3B, LPA, MDM2

Study: PMC3142564
Link: https://pfocr.wikipathways.org/figures/PMC3142564__F1.html
